non-syndromic X-linked intellectual disability 93
Danio rerio, Alliance of Genome Resources disease annotations

A non-syndromic X-linked intellectual disability characterized by mild to moderate intellectual disability and macrocephaly that has material basis in hemizygous mutation in the BRWD3 gene on chromosome Xq21.1.

Identifier: DOID:0112045
Synonyms: BRWD3-related condition; BRWD3-related disorder; INTELLECTUAL DISABILITY, X-LINKED 93; MRX93; XLID93; X-linked intellectual developmental disorder 93
Parent terms: is a non-syndromic X-linked intellectual disability; is a X-linked recessive disease; is a Macrocephaly
Evidence codes: IEA electronic annotation

Associated genes (1):
- brwd3 (bromodomain and WD repeat domain containing 3): implicated via orthology, IEA based on BRWD3 (Hsa)
